# NKX3-1 (NK3 homeobox 1)

Organism: Homo sapiens
Source: UniBind robust binding sites
Method: ChIP-seq peaks with a well-placed motif match, within 1000 bases of a transcription start site; from most of the collection's experiments

Genes with a site, most supported first (237):
MTOR, AL122010.1, SF3A3, ZMPSTE24, ENSG00000259943, FGGY, HSD52, TGFBR3, ANP32E, TARS2, ZNF687, ZNF687-AS1, RIT1, PRCC, ENSG00000232212, TMEM9, ANGEL2, CENPF, EPRS1, ENSG00000227953, KIAA1217, MYPN, AC063962.1, POLL, DPCD,
PNLIPRP1, LOC124900609, AC051649.1, OR51A7, EIF3F, TMEM41B, ZNF143, ZNF143-AS1, LINC02709, PSMA1, ENSG00000256206, ARL14EP, ARL14EP-DT, PAX6, ENSG00000281880, EHF, ENSG00000255007, SELENOH, ENSG00000254732, WDR74, RNU2-2, ENSG00000270269, VPS51, ENSG00000289259, PPP6R3,
RNA5SP347, TIMM8B, SDHD, ENSG00000255292, RAD52, PIK3C2G, C2CD5, ENSG00000250166, SSPN, YAF2, PPHLN1, SCAF11, ENSG00000289046, ENSG00000257985, KRT4, CSAD, ZNF740, ENSG00000290754, STAT2, METTL25, CCDC59, VPS29, RAD9B, ENSG00000278993, OGFOD2,
ABCB9, ENSG00000256028, SLC25A15, TTC5, AL356019.1, CCNB1IP1, TRAJ31, LRP10, RNU6-1277P, AL355076.2, LINC02288, SPRED1, DTWD1, FAM227B, ENSG00000259301, ENSG00000259459, FEM1B, ENSG00000260657, ENSG00000245750, ENSG00000260173, COX5A, AC090181.2, AP3S2, CIAO3, UQCC4,
VPS35L, TMEM219, ENSG00000287351, NUP88, RPAIN, UBB, TNFAIP1, IFT20, NUFIP2, KIF18B, ENSG00000267334, MTMR4, ENSG00000289147, ENSG00000125695, ENSG00000227036, HEXD, OGFOD3, DLGAP1, ENSG00000273654, TSSK6, NDUFA13, ENSG00000258674, ZFP82, ZNF790, ZNF345,
ENSG00000291239, SUPT5H, RPS11, ZNF841, ZNF787, ZNF549, ZSCAN22, LOC105372480, TACR1-AS1, AC062037.3, AC092675.1, ZC3H6, POLR2D, GPR148, DCAF17, METTL8, COQ10B, DNPEP, HDAC4, HDAC4-AS1, OTOR, LOC284788, ZNF337, ENSG00000226465, ACTR5,
RNU6ATAC38P, TP53RK, ENSG00000271784, Y_RNA, MRPL39, USP16, AF129075.2, AL096701.3, ENSG00000278948, MRPS25, RFTN1, SACM1L, ENSG00000230530, ENSG00000273356, GBE1, LOC105374041, TMEM39A, SLC33A1, ENSG00000284952, LOC105374174, AC080013.3, LRRC31, OPA1, EEF1A1P23, TXK,
ENSG00000285711, HNRNPD, ENSG00000272677, LARP1B, ELMOD2, MTNR1A, ENSG00000272297, ENSG00000250629, ENSG00000286048, IPO11, ENSG00000242602, EPB41L4A-AS3, ENSG00000248752, CTXN3, LARS1, RNF145, AC134043.2, HNRNPH1, LOC100505985, SCAT8, ENSG00000217268, PDSS2, PEX3, ADAT2, RNA5SP221,
SF3B5, DCPH1, RMND1, ENSG00000289838, AC002480.2, ITPRID1, BBS9, ENSG00000228015, HUS1, FGL2, SEMA3E, ADAM22, GATAD1, TMBIM7P, ENSG00000270997, ARMC1, VPS13B, VPS13B-DT, LRP12, TRIB1, ENSG00000283197, DNAJA1, APTX, IL11RA, CCDC107,
RMRP, RASEF, AL499602.1, ERP44, INVS, PPP6C, DYNC2I2, MT-TF, MT-RNR1, MT-TT, MT-TP, FAM156A
